Gene set: GOBP_REGULATION_OF_CELL_CYCLE_G2_M_PHASE_TRANSITION
Species: Homo sapiens
Database: MSigDB 2026.2.Hs, GO biological process
Description: regulation of cell cycle G2/M phase transition
Exact source: GO:1902749

Members (108):
BRCA1 TICRR DBF4 ATM RAD17 KIF14 DBF4B HUS1 NOP53 BRD4 RAD51B SMARCD3 PINX1 PLK1 GTPBP4 RINT1 CDK10 INIP DYRK3 FOXN3 NPM1 CCNB1 CENPF DONSON CDC25C
VPS4B AURKA NAE1 NABP2 USP50 MIIP PIM1 CHMP4C INTS3 FBXO5 TAOK2 CDC25A KCNH5 VPS4A RBBP8 RRM2B WEE1 CDK1 STK35 BRCC3 PDIK1L RFPL1 USP17L2 CDC14B CDK5RAP3
MACROH2A1 TRIM39 HEXIM2 BABAM2 RCC2 ATR ING4 BRSK1 NEK10 UIMC1 PABIR1 CCND1 RAD50 BARD1 IER3 MRNIP CCNQ MRE11 STOX1 PKMYT1 GPR132 RAD21 DTL HUS1B TAOK3
ABRAXAS1 TP53 CHEK1 MARK3 CDKN1A RRM1 RAD51C FHL1 CDC7 FZR1 NABP1 TAOK1 CDK4 RAB11A AVEN ATAD5 AURKB ETAA1 ZFYVE19 BABAM1 TOPBP1 PHOX2B ZNF830 MIR19B1 ATF5
CDC25B MBTPS1 CLSPN CHFR MIR195 PAXIP1 BLM NBN
